Regulator: Ppargc1a (peroxisome proliferative activated receptor, gamma, coactivator 1 alpha)
Species: Mus musculus
Database: RegNetwork

Targets (73):
Adipoq, Atf2, Camk4, Ccnd3, Cd36, Cdk19, Cdk7, Cdk8, Cebpa, Cebpb, Cpt1a, Creb1, Egr2, Ep300, Esrra, Fabp4, Foxo1, Hdac3, Hif1a, Hnf4a, Htt, Klf4, Lep, Lhb, Lpl,
Lrpprc, Mapk14, Med1, Med10, Med11, Med12, Med13, Med13l, Med14, Med15, Med16, Med17, Med18, Med19, Med21, Med23, Med25, Med26, Med27, Med30, Med31, Med4, Med7, Mtor, Mybbp1a,
Ncoa3, Ncoa6, Npas2, Nr0b2, Nr1d1, Nr1h3, Nr1i3, Nr5a1, Pck1, Plin1, Pparg, Rxra, Sirt1, Sirt6, Smarcd3, Srebf1, Tbl1xr1, Tgfb1, Tgs1, Tnf, Wnt1, Wnt10b, Zfp746
